Relations of Homo sapiens ERP27 in curated interaction databases, through Pathway Commons

ERP27 interacts with B4GALT5 (BioGRID) [PMID 33961781]; BLOC1S2 (IntAct/BioGRID) [PMID 32296183]; C12orf60 (IntAct/BioGRID) [PMID 32296183]; CARS1 (BioGRID) [PMID 33961781]; DDX11 (BioGRID) [PMID 33961781]; DDX3Y (BioGRID) [PMID 33961781]; EEF1A1 (BioGRID) [PMID 33961781]; EEF1A2 (BioGRID) [PMID 33961781]; EEF1B2 (BioGRID) [PMID 33961781]; EEF1D (IntAct/BioGRID) [PMID 25416956, 31515488, 33961781]; EEF1G (BioGRID) [PMID 33961781]; FLG (BioGRID) [PMID 33961781]; GBA1 (BioGRID) [PMID 33961781]; GOLGA8F (IntAct/BioGRID) [PMID 32296183]; GOLGA8G (IntAct) [PMID 32296183]; HTT (IntAct) [PMID 32814053]; LAMB3 (BioGRID) [PMID 33961781]; LAMC2 (BioGRID) [PMID 33961781]; MED20 (IntAct/BioGRID) [PMID 32296183]; MYH2 (BioGRID) [PMID 33961781]; PDIA3 (HPRD) [PMID 16940051]; PDIA5 (BioGRID) [PMID 33961781]; SERPINB13 (BioGRID) [PMID 33961781]; SERPINB2 (BioGRID) [PMID 33961781]; SGTA (IntAct/BioGRID) [PMID 25416956, 31515488, 32296183].
ERP27 interacts with TAP1 (IntAct) [PMID 18802093]; TMEM45B (BioGRID) [PMID 33961781]; UBL4A (IntAct/BioGRID) [PMID 32296183]; UBQLN1 (IntAct/BioGRID) [PMID 25416956, 31515488]; UBQLN2 (IntAct/BioGRID) [PMID 32296183]; UBQLN4 (IntAct/BioGRID/HPRD) [PMID 16713569]; VARS1 (BioGRID) [PMID 33961781].